microRNA: mmu-mir-100
Species: Mus musculus
Database: miRecords validated targets

Validated targets (2):
- Mtor (mechanistic target of rapamycin kinase): PMID 21339483
- Smarca5 (SNF2 related chromatin remodeling ATPase 5): PMID 20439489
